Compound: XMD8-92
Species: Homo sapiens
Database: Probes & Drugs

Targets (16):
- MAP2K1 (mitogen-activated protein kinase kinase 1): inhibitor; biochemical pActivity 5.75
- MAPK7 (mitogen-activated protein kinase 7): inhibitor; biochemical pActivity 7.1; cellular pActivity 6.48
- PLK4 (polo like kinase 4): inhibitor; biochemical pActivity 6.22
- RPS6KA1 (ribosomal protein S6 kinase A1): cellular pActivity 4.54
- TNK1 (tyrosine kinase non receptor 1): inhibitor; biochemical pActivity 6.05; cellular pActivity 5.0
- BRDT (bromodomain testis associated): cellular pActivity 5.46
- PTK2 (protein tyrosine kinase 2): cellular pActivity 4.41
- PI4KB (phosphatidylinositol 4-kinase beta): cellular pActivity 4.47
- LRRK2 (leucine rich repeat kinase 2): biochemical pActivity 7.28
- DCLK2 (doublecortin like kinase 2): inhibitor; biochemical pActivity 6.72
- RPS6KA3 (ribosomal protein S6 kinase A3): cellular pActivity 4.32
- DCLK1 (doublecortin like kinase 1): biochemical pActivity 6.14
- PI4KA (phosphatidylinositol 4-kinase alpha): cellular pActivity 4.44
- RPS6KA2 (ribosomal protein S6 kinase A2): cellular pActivity 4.54
- BRD4 (bromodomain containing 4): biochemical pActivity 5.8; cellular pActivity 6.13
- TNK2 (tyrosine kinase non receptor 2): cellular pActivity 4.75
